cholesterol transfer activity
Rattus norvegicus, Gene Ontology annotations

Removes cholesterol from a membrane or a monolayer lipid particle, transports it through the aqueous phase while protected in a hydrophobic pocket, and brings it to an acceptor membrane or lipid particle.

Identifier: GO:0120020
Synonyms: cholesterol carrier activity
Parent terms: is a sterol transfer activity
Child terms with annotated genes: phosphatidylinositol-4-phosphate-cholesterol exchange activity (1)
Aspect: molecular function
Evidence codes: IBA biological aspect of ancestor; IDA direct assay; IEA electronic annotation; ISO sequence orthology; ISS sequence or structural similarity

Genes annotated directly (17):
- Abcg1 (ATP binding cassette subfamily G member 1): enables, ISO
- Abcg5 (ATP binding cassette subfamily G member 5): contributes to, IBA; IEA; ISO
- Abcg8 (ATP binding cassette subfamily G member 8): contributes to, IBA; IEA; ISO
- Apoa1 (apolipoprotein A1): contributes to, ISO | enables, IDA PMID:11773045; IDA PMID:1537840; IBA; IEA; 1 more
- Apoa2 (apolipoprotein A2): contributes to, ISO | enables, IDA PMID:1537840
- Apoa4 (apolipoprotein A4): enables, IBA; IEA; ISO
- Apoa5 (apolipoprotein A5): enables, IBA
- Apob (apolipoprotein B): enables, IBA; ISO
- Apoe (apolipoprotein E): enables, IBA; ISO
- Gramd1a (GRAM domain containing 1A): enables, ISS; IBA; IEA; ISO
- Mttp (microsomal triglyceride transfer protein): enables, IDA PMID:15897609; IEA; ISO
- Pltp (phospholipid transfer protein): enables, ISO
- Scp2 (sterol carrier protein 2): enables, IDA PMID:8063752; ISO
- Star (steroidogenic acute regulatory protein): enables, IEA; ISS; ISO
- Stard3nl (STARD3 N-terminal like): enables, IEA
- Stard4 (StAR-related lipid transfer domain containing 4): enables, IBA; IEA; ISO
- Stard5 (StAR-related lipid transfer domain containing 5): enables, IBA; ISO

Genes annotated directly: enables, IEA; ISO (8):
- Gramd1b (GRAM domain containing 1B)
- Tspo (translocator protein)
- Npc2 (NPC intracellular cholesterol transporter 2)
- Abca1 (ATP binding cassette subfamily A member 1)
- Stard3 (StAR-related lipid transfer domain containing 3)
- Gramd1c (GRAM domain containing 1C)
- Npc1 (NPC intracellular cholesterol transporter 1)
- Osbpl2 (oxysterol binding protein-like 2)

Further genes annotated to more specific terms (1):
- Osbp (oxysterol binding protein)
